Compound: PD138699
Species: Homo sapiens
Database: Probes & Drugs

Targets (4):
- CTSB (cathepsin B): biochemical pActivity 6.87
- CTSK (cathepsin K): covalent; biochemical pActivity 7.17
- CTSL (cathepsin L): covalent; biochemical pActivity 7.35
- CTSS (cathepsin S): covalent; biochemical pActivity 7.64
